# Vascular associated smooth muscle cell

Organism: Homo sapiens
Source: miEAA, Published cell specific mature

microRNAs (1):
- hsa-miR-1269b
